Gene set: NCI-H28
Species: Homo sapiens
Database: Harmonizome dataset Klijn et al., Nat. Biotechnol., 2015 Cell Line Gene Expression Profiles
Description: disease: mesothelioma (pleura primary) (Cell Line Ontology, CLO_0008079)
Set type: cell line
Association: gene-cell line associations by differential expression of gene across cell lines
Measurement: gene expression by RNA-seq

High expression (694):
AGPAT4, EOGT, PARD3, HMOX1, PIP4K2A, CXXC5, UGCG, POGLUT2, RXRA, DYNC1I2, COL18A1, NACC2, NCS1, MAMDC4, ISCA1, MBD5, KCNJ13, ERFE, PAQR8, ZNF608, GLS, NMT2, ORC4, ELFN2, PFKP,
RASAL2, NUAK2, EOLA2-DT, BIVM, DNLZ, TRIM32, DNAJC25, ARL4C, LOC100129781, ZNF449, TMEM245, C5orf15, MACF1, LOC100507487, PKN3, KIRREL1, DNAJC25-GNG10, ASTN2, VCAN, ABCC4, NIBAN2, GAS2L3, UXS1, MACROD2, ECPAS,
PDZK1, ADAM10, PHPT1, RUSC2, TBC1D12, MSANTD3, APOL2, SAMD11, LOC100507520, ARRDC3, INPP5E, TLCD4-RWDD3, INVS, FARP1, PPME1, CAMKK1, COXFA4L2, NRCAM, AK4, COL4A2, PRKCA, LOC100129034, TMF1, WDR55, SLC48A1,
SVIL, MAP3K4, TMEM250, RBPMS, TBC1D2, PDCL, SLC60A2, TMEM35B, SLC34A3, LFNG, RNF20, GGT1, ATP6V0E1, PTPN14, AMIGO2, SHB, TLCD4, MRC2, PTPRJ, EMD, SRGAP1, SPATS2L, FBXL19-AS1, FOXP1, AJM1,
POMT1, ALS2, MED7, PRKAG2, RWDD3, CELSR1, MAP4, OPTN, HKDC1, P4HA1, WHAMM, UBA3, PHLDB1, SLC6A6, NOTCH1, RMRP, GPX1, DNM2, WWTR1, PFKFB3, WASHC4, PLCB4, CTSD, GPR146, PHAX,
TOR1A, ZMIZ1, DND1, CDC23, GNG10, CTTNBP2NL, GBE1, COL27A1, DNAI4, PATJ, C9orf40, IKBKG, CRIM1, IFITM10, PPP1R26, RAPGEF3, POLH, PDGFB, SQSTM1, SNX29, EID3, MNMIP1, SAXO2, RUFY2, STK25,
IKBIP, MPC2, SMAD6, CEP55, NLN, NHS, CREB5, LOC100507156, SMAD5, ZNF367, DUSP1, UBAP1, POFUT4, NDST1, TUT7, AQP11, NF2, TPRA1, SYNPO, SPTLC1, SLC2A1, LOC653160, LOC100130548, RAP2C, ACTR3C,
IARS1, BIVM-ERCC5, ABCC2, LOC100128979, RNF224, C5orf24, LOXL2, SLC35B3, FAM171A1, KIAA0930, EXD3, B3GNT4, NAA35, NUP214, FMR1-AS1, MECP2, OGFRL1, CARD10, CCDC93, SYNJ2, KCP, RAPGEF6, FBXW5, TLL2, TNFSF9,
CC2D1B, ZNF280C, CCDC183-AS1, COL7A1, ARL6IP5, FAM50A, SLC3A1, PRXL2C, GIGYF2, CIMIP2B, PPP1R26-AS1, PRR5, ANKRD33B, MT1F, RBCK1, TRIM47, MIR1229, SMARCAL1, IER5L, EFCAB13, LOC730098, EGLN1, CDKN1A, CDKL5, RASAL2-AS1,
FBXL2, LRRC75B, ZNF33B, CFLAR, RNU2-1, RNU2-2, SMAD3, ENO4, OBSCN, JCAD, ITGAV, FLNA, RN7SK, SLC35A4, BICD2, TNIP1, RRN3P3, BNIP3, RPPH1, SLC6A8, MZT2B, FBXO30, MINDY2, KIF26B, RBKS,
ZSCAN20, ANXA4, YWHAH, CCDC183, LRRC61, FMR1, PIK3CB, GLE1, C3orf38, FNIP1, PGAM1, ZNF654, SPIN1, AFF4, PTPA, ROR1, LOC100506518, FMNL2, PTTG1IP, LPIN3, AIG1, MAP3K14, TRIM56, MIR210HG, LOC100130705,
HHIPL2, DRAM1, PPIC, CUEDC1, PLEKHA2, SLC16A3, ANKZF1, NR2C2, MRNIP, MOV10, IL32, ARRDC1-AS1, HJURP, MAP3K14-AS1, ZNF514, SEPTIN2, PTGR1, CFAP221, LRRFIP1, SH3BP4, LIMCH1, KIF24, HIPK2, NUDT18, JPT2,
CRYZ, JAK1, TMEM14B, UBQLN1, MSANTD3-TMEFF1, SEMA6A, TBC1D9B, VAV2, TPSG1, LRRC41, TBXAS1, TCIRG1, OXSR1, MORC4, ASPHD1, SETX, L1CAM, NPB, RTL8C, LAT, CACNA1G, SH3BP2, PLCXD2, FKTN, PTCHD3P1,
PML, CSNK1G1, ATP8B3, PKM, BIRC2, ABCC1, MITD1, CMTM3, STK40, RBMX2, STAT1, CTNNAL1, ANKHD1-EIF4EBP3, ZBTB43, ANKHD1, KIF27, CGGBP1, PTAR1, SPNS2, AGRN, CD2AP, WWC1, MICAL2, ABL1, CARD9,
TRIM52, TMEM14C, MYO1E, PDXK, ZNF548, ZFC3H1, RC3H2, DMTN, PAX8, PTPN23, SIRT7, GLIS3, ARL8A, SLC71A2, GCLM, MGLL, EXOC8, KIF13A, FOSL2, MMGT1, IDNK, SLC2A1-DT, RNASET2, IDH3G, SLC2A6,
TAS2R68P, CASP8, TNFAIP2, LINC01134, URM1, ZRANB3, NCOA4, RBM22, SPAG9, VPS13A, SH3GL1, SPACA9, MYBL1, STAG3L2, CDK6, ACBD5, LRRC37A3, SIPA1L2, TJP1, MGAT4B, TREX1, RAB18, PTPN3, C1QL4, TRAF2,
HABP4, MPZL1, C9orf163, DOCK3, CACNB4, THSD1, MXRA7, PPFIA4, MEGF6, WNT2B, C2CD3, APLN, PLA2G4C, IMPA2, PISD, RAB14, EVA1B, DIP2A, NXPH4, FZD7, RTL8A, PLXNA3, CDR2, CAMK1, SLC15A4,
LRRFIP2, POLK, GPR107, AHNAK2, KAZN, BOK, KANSL1L, OGA, NBEAL1, AKR1C3, KCTD7, SPDL1, EMC3-AS1, TATDN2, KLF6, CEMP1, ADCY10, BHLHE40, MITF, VAMP7, AGPAT3, MIR1915HG, RIT1, TBC1D13, APOL1,
SLC4A3, STK26, TMEM185A, CFLAR-AS1, ALG2, SLC25A30, LEPROT, FAAHP1, SLX9, MIRLET7BHG, PAPLN, SPTBN5, LRCH1, ZNF248, AGPS, SIRPA, AHCYL1, PPM1B, PSAP, VEZF1, HINT1, BMPR1A, SMPD4, GNAI3, FGF2,
LOC100288152, TOB2, HECW2, COX20, CDK9, GNAQ, NPIPB3, H3C2, NQO2, SCARF1, HM13, CLN8, ZNF425, HMGN4, GNRHR, DOCK1, GRIP2, TSPAN12, EDF1, TMED1, SDHAP3, SPTAN1, NCKIPSD, LOC100507419, HSPA12A,
ORAI3, ZBTB6, ABCC3, N4BP3, PAWR, ERCC5, ARPC2, NUDT6, JRKL, SMAD7, MTMR10, MTCL1, TRAK2, MB21D2, FGD5-AS1, PLK2, SEC22C, MAP3K21, TRMO, CNIH4, LINC01011, DNM1, SMAD5-AS1, BBC3, TGOLN2,
AKR1B1, RTL6, VBP1, SYTL3, TOR4A, NEK6, MBNL2, SUCLG2, SPATA32, GRIN3A, ZNF189, RFX1, FPGS, NFE2L2, PARP3, MIR3916, SIK1, SANBR, G6PD, RFT1, ATF2, SNORA53, KDM3B, ALCAM, MRS2,
DIAPH3, RGS20, PHF20, PCBD2, FRYL, ODF2, FUBP3, RPL13P5, RPE, TOR1B, SNX3, HPS6, LOC100506124, NSUN5P1, CNPPD1, ASH1L-AS1, VEGFA, RIF1, PSMG3-AS1, SPATA20, SMCO4, TRIM16L, ZNF75D, TRIM4, AIDA,
USP8, NXN, RABL2A, UBL4A, GPR62, TRNT1, SLC75A1, RUFY1, ADAM17, SERPINE1, ASB16-AS1, ANKMY1, ATP9B, ADAMTS13, TEX22, HEMK2, LIF, RAD50, ZNF37A, PRKAR1B, TSC22D1-AS1, H1-4, PTBP3, ZBTB26, DSTNP2,
SIX5, FAM120A, LOC653712, EMC3, KIAA0753, LOC100652758, NPEPL1, SSPOP, GPC1, SLC71A3P, LINC01000, OGG1, RTF1, LOC401320, MAFG, ZNF83, DCAF6, TMEM141, POR, FBXO38, ADGRG6, MYO9A, TNFRSF19, ASB16, MYH9,
BEND3P3, UNKL, UBXN4, AGFG1, CACNA1H, EXT1, HEMK1, LOC100133039, ZNF213-AS1, PGS1, SULT1A1, TPST1, TRIM38, AFF1, UIMC1, SMG1P3, PLXNB2, ABTB1, PNMA2, ZBTB41, ANO6, RC3H1, TMEM127, RARS1, C1QL3,
TBL1X, SH3GLB2, SLC9A6, ZNF79, MIR3618, ZBTB34, NFIL3, EFNA5, RNF111, PHF6, CNKSR3, CAMK2B, PHF2, ENO2, NISCH, RBM7, BMPR2, SFT2D3, ERP44, ZNF142, TGFA, MYLK-AS1, EPB41L2, ASB1, NPEPPS,
BCAP31, BRD3, GTF2IRD1, SHTN1, CTAGE7P, NEAT1, RAPGEF1, S100A2, PSMD5, LOC100287015, SSNA1, SLC26A1, RAB24, KCTD11, ADAT3, RCCD1, DNAH10, NT5C, TNS1

Low expression (755):
UBR4, PHYKPL, HSPBAP1, MFSD1, CTNNB1, MRFAP1L1, CPLANE2, NR4A1, TMEM168, PEX11G, SLC2A4, DNAAF3, SLC39A4, SLC35D4, CCDC81, ALDH9A1, COA7, DNASE2, SCPEP1, SNX32, EIF3CL, DENND2C, MAST1, FBXL22, PRMT9,
L2HGDH, HSD17B6, MISO1, ZNF747, STPG1, ICAM5, ITGB7, ZNF286B, B3GNT1, STK38L, AREL1, TMED10, EHBP1L1, PAQR7, KBTBD7, FKBP14, RTRAF, ATPAF2, CCS, PPP1R36, MAP1LC3B2, SSU72, NPL, ANGEL1, CAGE1,
ERG28, KIAA0586, TTLL5, LOC100507656, FYTTD1, AUNIP, KASH5, LOC100507547, ANKRD13A, LOC90784, ARG2, IRAG1, BTBD6, POGLUT3, THAP11, ABHD8, PLIN5, TTC5, ZCCHC17, IFI30, SEPSECS-DT, SNORD15A, CATSPERD, LINC00957, SPATA6L,
ATG14, RDH11, LIN52, CGRRF1, PRMT5-AS1, CALM1, DRC9, MYO18A, ALDH6A1, ZCCHC3, ZNF815P, NAGA, ETV2, SMU1, LYPD3, PRDX2, LCLAT1, AK7, ALKBH1, INO80B, KDM1A, GRIN1, AP1AR, NPPA, FBXO33,
INO80C, ARL4D, MINDY1, GLRX5, FAM47E, RSPH9, ALG1L1P, RPA2, NCOA3, PRPF4, ENTPD5, VTI1B, ZFR2, PRMT5, DMAC2L, GLMP, GCAT, SZRD1, GUCA1B, APOC1, DGKA, CINP, ARHGEF19, COMMD1, B3GALT4,
PPP1R8, INTS12, FIGNL1, TRAF5, CTNNBIP1, LINC01816, TRIM72, MYD88, TTLL9, SIRPB2, DNAJC16, MECR, KLHL26, MVB12A, DCAF11, IRAK1BP1, LINC00847, DNAJC15, ZBTB42, SAMD10, FUT2BP, PPT2, SARM1, NOL9, DPY30,
BOLA1, PRDM2, LOC100506286, ADI1, ERH, SLC25A33, PITHD1, USP14, TBR1, RASA4CP, WDTC1, CTH, HEATR4, DEF6, SLIRP, RAB3A, KPTN, MIR4695, ZNF221, STAT5A, HERC5, CENPS, CENPS-CORT, CARNS1, RYR1,
LOC145783, SGK3, YLPM1, HSPA6, BDH1, GPR3, ALDH4A1, PPT1, CMBL, HTATIP2, MIR4754, IFT74, CILK1, FOXO3B, KLHL41, CIPC, PSMB8, ZNF10, EHHADH, DHRS4L2, BBOF1, INTS11, PPT2-EGFL8, PDIK1L, MXD1,
RAE1, EIF2B2, CORT, SNORD4A, RPP25, SLC46A1, MANSC1, PRRT1, ASB13, IQCH-AS1, LYRM4, GGCT, PPP2R3C, ZSCAN5B, DHRS4L1, MKS1, STAT5B, SMG7, SACK1G, ZNF846, RDH12, RIOX1, DHX16, LRRK1, WRNIP1,
CCDC125, FAM13A-AS1, METTL4, CASP9, ENKD1, NBPF3, SH2D2A, TRAPPC6B, MDP1, CMA1, MIR1291, TMEM216, ZMYND12, CHST6, TIGD2, CCDC43, NEURL1, MPHOSPH6, KHK, MARCHF2, RBBP8, NAPSA, VCPKMT, MAMSTR, NOL6,
MFN2, RHEBL1, POLR2C, AGFG2, H2AZ1, SENP2, BRF1, FBXO42, CCNB1IP1, METTL1, RAPGEFL1, EHHADH-AS1, MYOM1, DHRS4, BDH2, SNRPD1, SCARB1, SNW1, LRRC37A6P, LZIC, LOC646999, DDOST, NOAZFP, NMB, TGFB1I1,
UBXN11, KAZALD1, MAP3K6, ZNHIT3, FKBP1B, SH3BP1, HTR7P1, WEE2-AS1, TRIM46, RPL13AP20, TOX4, MRPL20, FHOD1, MND1, HELQ, ZNF593, ARHGAP5-AS1, FAM13A, COPS4, RCC2, SNX18, SLC31A2, HMGA1, GMDS, LOC100506114,
TRAF3IP2, ANGPTL4, EPB41L4A-AS1, TMEM106A, USP39, FUT8-AS1, TMEM150A, LSG1, SEC11C, NYAP1, ARL9, PIGY, FAM229B, LINC00310, DIXDC1, AHSA1, RERE, MIR9-3HG, FRAT1, KLHL10, INO80B-WBP1, PAFAH2, PIGH, HNRNPLL, HDAC5,
USP2-AS1, TOB2P1, CCDC163, NT5C3B, USP2, SNRNP40, THOC1, MYH15, ELOVL6, MLXIPL, SYNE3, CHMP5, ECSIT, TNKS2-DT, ACSS1, FLVCR1-DT, FBXW7, ENOPH1, ETV1, M1AP, DFFB, NPDC1, SIRAL2, PFKFB1, GRAMD1C,
VRK1, SAMD15, PFKFB2, DNAL1, PIPOX, RETREG3, NGDN, DNAJC8, ACSF2, LOC148709, JMJD7, PSMC1, ZNF22, SDHAF3, NFE2, DDX24, RPL36AL, SLC38A2, YTHDF2, PPP2R5C, DIRAS1, DTD2, DDN, DDI2, CPSF2,
LIMA1, RBAKDN, ODAD4, ARRB2, MAPK3, DHRS4-AS1, ADCK1, RNF141, LOC285074, LOC374443, DHRS2, SYN1, ACP6, ZNF22-AS1, FGFBP3, TEX2, LDLRAP1, ATP2A2, AZIN1, TSPAN13, CEP76, LINC01140, THRA, CARD6, TMEM126B,
ABCB9, CA11, MAML3, CNIH1, MAST4, CORO1A, TOP1, NDUFAB1, RPL11, ATXN7L1, PXYLP1, FOS, CDC26, EIF2B5, ICMT, SDHB, FAM234B, PCMTD2, PDP2, GSAP, CCDC126, ZNF772, NEURL2, CC2D2B, GSTZ1,
PPA2, CLCN3, RAG1, PRXL2A, NID2, TMEM52, CNST, AASDH, UBE2L6, VIPAS39, TRIB1, HAP1, CATIP, FOXRED2, GPATCH3, RASIP1, MRPS24, TMEM17, EIF1B-AS1, BAG1, GPD2, TBCCD1, SLC9A1, LOC145837, HOXA-AS3,
CEP128, MBD4, FRAT2, SYNJ2BP-COX16, RAB2B, ARID5B, MRTO4, IFI6, PPP1CC, LMTK3, PINK1, SLC2A9, EEIG2, OSGEP, RPL22, YIPF1, CAMK2D, MIR573, DIS3L, C12orf43, NOMO3, CTNNBL1, MNAT1, PHAF1, SUPT16H,
ZC3H8, WRAP73, SNHG17, POLR1H, MED6, ZFYVE26, FBXO16, COX16, ALG1L2, HSD17B8, ELOA, POLR3GL, ZNG1A, AMIGO1, PANK4, HERC3, TESK2, GATB, MARK3, PDE4C, OSR2, MIA2, CAMK2A, MRPL52, DGAT2,
TNFRSF1B, USP53, VAPA, CHAD, HSPA12B, SAMD13, GTF2A1, EML2, POLD2, PSMD3, POLE2, NEDD8-MDP1, POLE4, ZFP69, MUL1, SF3B3, NEMF, VPS25, FANCE, SPTBN4, TMEM41B, BBS5, HPF1, CHCHD7, CGREF1,
AKR7A3, DNAAF2, PTPMT1, SPATA25, LIN7C, OXA1L, DHRS1, RXYLT1, PSMA1, RPL27A, SULT1A3, CHD8, SECTM1, GMPR, THEMIS2, GCDH, TMEM97, CPT1A, SLC39A9, EML4, ZNF732, CRYBG1, PKIG, CDC42, CFAP20,
GNA15, ZNF212, TMEM131L, RAET1G, KAT2A, C17orf100, PRORSD1P, GSTM1, RPL19P12, ATP5MJ, ABHD10, SDAD1, DENND2D, EPS8L1, TOMM7, PSMC6, URGCP-MRPS24, HADH, TMEM25, PSMA3, KMT5B, IL12RB2, KIAA2013, RCN2, ACTR5,
FAM86JP, KATNB1, KCNH4, PEX5, SRP72, C15orf61, PRRG2, KLHL2, PDE7A, CBR1, TMBIM1, ZBTB39, ZNF773, COL5A3, NRDE2, TTC31, CNBP, AURKAIP1, GM2A, NEDD8, FLJ21408, LPIN2, SLC10A7, PSMC3, H1-0,
NUP210L, HNRNPA2B1, PIP4P1, FBXO34, APRG1, DHX8, CMSS1, LOC100133286, FOCAD, TAF1B, EIF2S1, AGMAT, LIG3, PRPF19, TFR2, PSMD11, LINC00339, RAPGEF2, DAD1, ZNF30, FUT8, FUT1, ABHD1, RTBDN, PARP12,
AKR7A2, BRMS1L, RPS6KB2, INPP1, EPOR, ATXN3, TRAPPC9, PREB, SLC5A10, G3BP2, MTOR, RTN4IP1, FAM76A, PSMB3, RABGGTA, LOC100293044, UBE2D4, EIF1AD, EIF5AL1, FKBP7, PRORP, PEX19, OXCT1, ZNF385C, TTYH2,
STMN1, SPATA7, CA9, ADCY4, UBE2D3, H2BC11, CAMKMT, DTX3, CABYR, ICAM3, EXOSC10, SUOX, TTC39C, CPT1C, SPINT1, IFT56, GNE, INPP4B, OTUD3, GPN2, TAF11, ST7-OT4, NKAPP1, DNAJB11, ITPK1,
LOXL3, LYL1, PPID, C6orf163, OSTC, DCAF5, ANAPC10, KCNN3, PFDN5, PARP2, C14orf93, GNB1, TRAPPC2L, CORO6, ZNF619, DNM1P35, ABLIM3, PLAG1, FBXL9P, NFIA, ATP6V0A1, WDR20, ZNF404, ZNF296, VWA1,
USP18, KIAA1549L, DLG2, FAM241A, KDM5B, RAB25, NYNRIN, C8orf44-SGK3, ATP6V1B1, ERAL1, IFIT5, PPP1R2B, FAM91A1, HSPA1L, KIF3A, ZNF688, TRAF3IP3, SLC45A4, ARID1A, AFG3L2, FBXO4, POLR2B, RUMY4, PLA2G12A, URB1-DT,
POC1B, SLC25A39, NARS2, GSTM4, ZC2HC1C, EXOSC9, SRRM1, CRYBG2, JARID2, MALINC1, PNP, KCTD6, LOC100288846, PTPN4, ACOX2, MPL, ST7, RTTN, POLR3G, LOC100507462, SLC27A5, GFOD1, TRABD2A, FIP1L1, C4orf36,
SF3B2, ACTR10, MEST, POLB, ELOA-AS1
